PROCHLORPERAZINE
Homo sapiens, Probes & Drugs

Targets (74):
- HTR4 (5-hydroxytryptamine receptor 4): biochemical pActivity 6.32
- PMP22 (peripheral myelin protein 22): biochemical pActivity 4.42
- L3MBTL1 (L3MBTL histone methyl-lysine binding protein 1): biochemical pActivity 4.4
- CNR1 (cannabinoid receptor 1): biochemical pActivity 4.68
- KCNH2 (potassium voltage-gated channel subfamily H member 2): biochemical pActivity 6.0; cellular pActivity 5.78
- CHRM2 (cholinergic receptor muscarinic 2): biochemical pActivity 6.26; cellular pActivity 5.74
- CYP3A4 (cytochrome P450 family 3 subfamily A member 4): biochemical pActivity 4.8
- SLC6A4 (solute carrier family 6 member 4): biochemical pActivity 5.47; cellular pActivity 6.07
- HTR6 (5-hydroxytryptamine receptor 6): biochemical pActivity 6.83; cellular pActivity 6.74
- TIMM10 (translocase of inner mitochondrial membrane 10): biochemical pActivity 4.54
- CYP2D6 (cytochrome P450 family 2 subfamily D member 6 (gene/pseudogene)): biochemical pActivity 6.25; cellular pActivity 6.52
- ADRA1A (adrenoceptor alpha 1A): biochemical pActivity 6.9; cellular pActivity 5.96
- DRD2 (dopamine receptor D2): antagonist; biochemical pActivity 8.44; cellular pActivity 8.2; drug target
- NFO: biochemical pActivity 5.15
- OPRM1 (opioid receptor mu 1): biochemical pActivity 4.89
- RAD52 (RAD52 DNA repair protein): biochemical pActivity 4.75
- CHRM1 (cholinergic receptor muscarinic 1): biochemical pActivity 5.25; cellular pActivity 6.3
- FBXO3 (F-box protein 3): biochemical pActivity 4.75
- SLC22A1 (solute carrier family 22 member 1): cellular pActivity 4.3
- THPO (thrombopoietin): biochemical pActivity 4.6
- FFP: biochemical pActivity 4.35
- ABCB11 (ATP binding cassette subfamily B member 11): biochemical pActivity 4.36
- GHSR (growth hormone secretagogue receptor): biochemical pActivity 4.72
- HTR3A (5-hydroxytryptamine receptor 3A): biochemical pActivity 4.82
- OPRK1 (opioid receptor kappa 1): biochemical pActivity 6.16
- PDR5: biochemical pActivity 5.77
- DRD3 (dopamine receptor D3): antagonist; biochemical pActivity 8.35; cellular pActivity 8.12
- LEF: biochemical pActivity 4.6
- CHRM4 (cholinergic receptor muscarinic 4): cellular pActivity 6.3
- ADRA2B (adrenoceptor alpha 2B): biochemical pActivity 6.16; cellular pActivity 8.16
- GAA (alpha glucosidase): biochemical pActivity 4.25
- HRH1 (histamine receptor H1): antagonist; biochemical pActivity 6.85; cellular pActivity 7.62
- SIGMAR1 (sigma receptor chaperone 1): cellular pActivity 7.46
- DRD1 (dopamine receptor D1): antagonist; biochemical pActivity 7.11; cellular pActivity 6.96
- CHRM3 (cholinergic receptor muscarinic 3): biochemical pActivity 4.92; cellular pActivity 6.16
- ADRB1 (adrenoceptor beta 1): biochemical pActivity 4.8
- RORC (RAR related orphan receptor C): biochemical pActivity 4.9
- CHRM5 (cholinergic receptor muscarinic 5): cellular pActivity 6.73
- MTOR (mechanistic target of rapamycin kinase): cellular pActivity 4.7
- HTR1A (5-hydroxytryptamine receptor 1A): biochemical pActivity 4.91; cellular pActivity 5.0
- TP53 (tumor protein p53): biochemical pActivity 4.75
- CYP2C19 (cytochrome P450 family 2 subfamily C member 19): biochemical pActivity 5.25
- HTR1B (5-hydroxytryptamine receptor 1B): biochemical pActivity 5.75
- MEN1 (menin 1): biochemical pActivity 4.8
- HTR2B (5-hydroxytryptamine receptor 2B): cellular pActivity 6.99
- HTR2C (5-hydroxytryptamine receptor 2C): biochemical pActivity 5.89; cellular pActivity 7.25
- MC3R (melanocortin 3 receptor): biochemical pActivity 5.01
- NPSR1 (neuropeptide S receptor 1): biochemical pActivity 4.7
- MAPT (microtubule associated protein tau): biochemical pActivity 4.7
- DRD4 (dopamine receptor D4): antagonist; biochemical pActivity 6.09; cellular pActivity 5.86
- MAPK1 (mitogen-activated protein kinase 1): biochemical pActivity 4.6
- ALOX15 (arachidonate 15-lipoxygenase): biochemical pActivity 4.4
- SLC6A2 (solute carrier family 6 member 2): biochemical pActivity 5.01; cellular pActivity 6.4
- ADRA2C (adrenoceptor alpha 2C): biochemical pActivity 5.85; cellular pActivity 7.5
- HTR2A (5-hydroxytryptamine receptor 2A): biochemical pActivity 7.59; cellular pActivity 8.15
- HTR7 (5-hydroxytryptamine receptor 7): biochemical pActivity 6.71
- ADRA1B (adrenoceptor alpha 1B): biochemical pActivity 7.18
- KDM4E (lysine demethylase 4E): biochemical pActivity 4.4
- FYN (FYN proto-oncogene, Src family tyrosine kinase): cellular pActivity 5.25
- SLC6A3 (solute carrier family 6 member 3): biochemical pActivity 4.87; cellular pActivity 5.81
- ADRA1D (adrenoceptor alpha 1D): cellular pActivity 7.64
- ADORA3 (adenosine A3 receptor): biochemical pActivity 4.94
- GMNN (geminin DNA replication inhibitor): biochemical pActivity 4.9
- NFKB1 (nuclear factor kappa B subunit 1): biochemical pActivity 4.6
- MC4R (melanocortin 4 receptor): biochemical pActivity 5.05
- KMT2A (lysine methyltransferase 2A): biochemical pActivity 4.8
- LMNA (lamin A/C): biochemical pActivity 4.9
- TPR (translocated promoter region, nuclear basket protein): biochemical pActivity 5.12
- ADRA2A (adrenoceptor alpha 2A): biochemical pActivity 5.77; cellular pActivity 6.98
- MCL1 (MCL1 apoptosis regulator, BCL2 family member): biochemical pActivity 5.42
- TSHR (thyroid stimulating hormone receptor): biochemical pActivity 5.5
- CYP1A2 (cytochrome P450 family 1 subfamily A member 2): biochemical pActivity 5.8; cellular pActivity 5.7
- ADRB3 (adrenoceptor beta 3): biochemical pActivity 4.9
- HIF1A (hypoxia inducible factor 1 subunit alpha): biochemical pActivity 4.6
